# regulation of aldosterone biosynthetic process (GO:0032347)

Organism: Homo sapiens
Source: miEAA, GO Annotations indirect mature

microRNAs (2):
hsa-miR-1260b, hsa-miR-335-5p
